Gene list: MP_INCREASED_CARDIAC_OUTPUT
Species: Mus musculus
Database: MSigDB 2026.2.Mm, Mammalian Phenotype Ontology
Description: greater than normal blood volume pumped by each ventricle per minute
Exact source: MP:0003394

Members (18):
Abcc9, Apoe, Ces1a, Ednrb, Eln, Gipc1, Hycc1, Kcnj8, Klf3, Kras, Man2a1, Mlycd, Psd3, Raf1, Vars2, Wdr27, Wwtr1, Zfp300
